Organism: Homo sapiens
Source: GTRD 20.06 (part 4 of 7)
Method: at least one ChIP-seq meta-cluster of the factor in the promoter, -1000 to +100 bp from the transcription start site

Bound genes, continued:
ENSG00000279204, ENSG00000279212, ENSG00000279227, ENSG00000279229, ENSG00000279243, ENSG00000279257, ENSG00000279259, ENSG00000279283, ENSG00000279306, ENSG00000279329, ENSG00000279354, ENSG00000279368, ENSG00000279369, ENSG00000279407, ENSG00000279422, ENSG00000279423, ENSG00000279430, ENSG00000279431, ENSG00000279446, ENSG00000279476, ENSG00000279488, ENSG00000279491, ENSG00000279504, ENSG00000279539, ENSG00000279581,
ENSG00000279584, ENSG00000279591, ENSG00000279592, ENSG00000279601, ENSG00000279602, ENSG00000279605, ENSG00000279608, ENSG00000279613, ENSG00000279631, ENSG00000279650, ENSG00000279663, ENSG00000279689, ENSG00000279691, ENSG00000279692, ENSG00000279708, ENSG00000279711, ENSG00000279721, ENSG00000279742, ENSG00000279744, ENSG00000279747, ENSG00000279748, ENSG00000279753, ENSG00000279775, ENSG00000279799, ENSG00000279803,
ENSG00000279827, ENSG00000279840, ENSG00000279865, ENSG00000279879, ENSG00000279883, ENSG00000279886, ENSG00000279900, ENSG00000279901, ENSG00000279908, ENSG00000279909, ENSG00000279925, ENSG00000279983, ENSG00000279988, ENSG00000280014, ENSG00000280017, ENSG00000280046, ENSG00000280053, ENSG00000280057, ENSG00000280064, ENSG00000280129, ENSG00000280137, ENSG00000280151, ENSG00000280161, ENSG00000280178, ENSG00000280186,
ENSG00000280187, ENSG00000280194, ENSG00000280221, ENSG00000280225, ENSG00000280233, ENSG00000280261, ENSG00000280277, ENSG00000280303, ENSG00000280326, ENSG00000280331, ENSG00000280332, ENSG00000280365, ENSG00000280367, ENSG00000280417, ENSG00000280426, ENSG00000280440, ENSG00000280530, ENSG00000280571, ENSG00000280607, ENSG00000280649, ENSG00000280671, ENSG00000280734, ENSG00000280778, ENSG00000280852, ENSG00000280890,
ENSG00000280893, ENSG00000280916, ENSG00000280987, ENSG00000281010, ENSG00000281126, ENSG00000281182, ENSG00000281311, ENSG00000281348, ENSG00000281501, ENSG00000281571, ENSG00000281741, ENSG00000281760, ENSG00000282206, ENSG00000282278, ENSG00000282381, ENSG00000282527, ENSG00000282682, ENSG00000282804, ENSG00000282827, ENSG00000282836, ENSG00000282840, ENSG00000282870, ENSG00000282885, ENSG00000282988, ENSG00000282995,
ENSG00000282996, ENSG00000283010, ENSG00000283117, ENSG00000283138, ENSG00000283143, ENSG00000283179, ENSG00000283189, ENSG00000283208, ENSG00000283224, ENSG00000283233, ENSG00000283245, ENSG00000283256, ENSG00000283263, ENSG00000283299, ENSG00000283321, ENSG00000283332, ENSG00000283352, ENSG00000283367, ENSG00000283411, ENSG00000283430, ENSG00000283467, ENSG00000283485, ENSG00000283515, ENSG00000283519, ENSG00000283528,
ENSG00000283549, ENSG00000283557, ENSG00000283563, ENSG00000283577, ENSG00000283580, ENSG00000283582, ENSG00000283590, ENSG00000283618, ENSG00000283619, ENSG00000283635, ENTPD1, ENTPD1-AS1, ENTPD2, ENTPD3-AS1, ENTPD4, ENTPD5, ENTPD6, ENTPD7, ENTPD8, ENTR1, ENTREP3, ENY2, EOGT, EOLA1, EOLA1-DT,
EOLA2, EOLA2-DT, EOMES, EP300, EP300-AS1, EP400, EP400P1, EPAS1, EPB41, EPB41L2, EPB41L4B, EPB41L5, EPB42, EPC1, EPC1-AS1, EPC2, EPCAM, EPCIP-AS1, EPDR1, EPG5, EPHA1, EPHA2, EPHA4, EPHB1, EPHB2,
EPHB3, EPHB4, EPHB6, EPHX1, EPHX2, EPM2A, EPM2A-DT, EPM2AIP1, EPN1, EPN2, EPN2-AS1, EPO, EPOR, EPPK1, EPRS1, EPS15, EPS15-AS1, EPS15L1, EPS8, EPS8L2, EPSTI1, ERAL1, ERAP1, ERAP2, ERBB2,
ERBB3, ERBIN, ERC1, ERCC1, ERCC2, ERCC3, ERCC4, ERCC5, ERCC6, ERCC6L2, ERCC6L2-AS1, ERCC8, EREG, ERF, ERG28, ERGIC1, ERGIC2, ERH, ERI1, ERI2, ERI3, ERI3-IT1, ERICH1, ERICH6, ERICH6-AS1,
ERLEC1, ERLIN1, ERLIN2, ERMAP, ERMARD, ERMN, ERMP1, ERN1, ERN2, ERO1A, ERP27, ERP29, ERP44, ERRFI1, ERV3-1, ERVK3-1, ESAM, ESAM-AS1, ESCO1, ESCO2, ESD, ESF1, ESPL1, ESPN, ESPNL,
ESR2, ESRP2, ESRRA, ESS2, ESYT1, ESYT2, ESYT3, ETAA1, ETF1, ETFA, ETFB, ETFBKMT, ETFDH, ETFRF1, ETHE1, ETNK1, ETNK1-DT, ETNK2, ETNPPL, ETS1, ETS2, ETV1, ETV2, ETV4, ETV5,
ETV6, EVA1A, EVA1B, EVA1C, EVC2, EVI2A, EVI2B, EVI5, EVI5L, EVL, EVPL, EVPLL, EWSR1, EXD1, EXD2, EXD3, EXO1, EXO5, EXOC1, EXOC2, EXOC3, EXOC3L1, EXOC3L4, EXOC4, EXOC5,
EXOC6, EXOC7, EXOC8, EXOG, EXOSC1, EXOSC10, EXOSC2, EXOSC3, EXOSC4, EXOSC5, EXOSC6, EXOSC7, EXOSC8, EXOSC8P1, EXOSC9, EXPH5, EXT1, EXT2, EXTL2, EXTL3, EXTL3-AS1, EYA2, EYA3, EZH1, EZH2,
EZR, EZR-AS1, F10, F11, F11R, F12, F13B, F2, F2RL3, F5, F8, FAABTP, FAAH, FAAH2, FAAP100, FAAP20, FABP1, FABP5, FABP5P3, FADD, FADS1, FADS2, FADS3, FAF1, FAF2,
FAH, FAHD1, FAHD2A, FAIM, FAM107B, FAM110A, FAM111A, FAM111A-DT, FAM111B, FAM114A2, FAM117A, FAM117B, FAM120A, FAM120AOS, FAM120B, FAM120C, FAM124A, FAM131A, FAM131B-AS2, FAM131C, FAM133B, FAM133GP, FAM135A, FAM135A-AS1, FAM135B,
FAM13A, FAM13B, FAM13C, FAM149B1, FAM149DP, FAM151B, FAM151B-DT, FAM156A, FAM157A, FAM157D, FAM161A, FAM161B, FAM162A, FAM167A, FAM167A-AS1, FAM168A, FAM168B, FAM169A, FAM171A2, FAM174B, FAM174C, FAM177B, FAM184A, FAM185A, FAM186A,
FAM187A, FAM193A, FAM193B, FAM199X, FAM204A, FAM20A, FAM20B, FAM20C, FAM216A, FAM217B, FAM219A, FAM219B, FAM21EP, FAM220A, FAM221A, FAM221B, FAM222A, FAM222B, FAM227A, FAM227B, FAM228B, FAM229B, FAM234A, FAM237A, FAM241A,
FAM241B, FAM24B, FAM25EP, FAM32A, FAM3A, FAM3B, FAM3C, FAM43A, FAM47E, FAM47E-STBD1, FAM50B, FAM53B, FAM53B-AS1, FAM66B, FAM66C, FAM76A, FAM76B, FAM78A, FAM81A, FAM86B3P, FAM86C1P, FAM86C2P, FAM86DP, FAM86EP, FAM86HP,
FAM86JP, FAM89A, FAM89B, FAM8A1, FAM91A1, FAM9B, FAN1, FANCA, FANCB, FANCD2, FANCD2OS, FANCE, FANCG, FANCI, FANCL, FANCM, FANK1, FAR1, FAR2P3, FARP1, FARP1-AS1, FARP2, FARS2, FARS2-AS2, FARSA,
FARSB, FAS, FASLG, FASN, FASTK, FASTKD1, FASTKD2, FASTKD3, FASTKD4, FASTKD5, FAT1, FAU, FAUP4, FAXDC2, FBF1, FBH1, FBL, FBLIM1, FBLL1, FBLN1, FBLN7, FBN2, FBN3, FBP1, FBRS,
FBRSL1, FBXL12, FBXL13, FBXL14, FBXL15, FBXL17, FBXL18, FBXL19, FBXL19-AS1, FBXL20, FBXL3, FBXL4, FBXL5, FBXL6, FBXL8, FBXL9P, FBXO10, FBXO11, FBXO15, FBXO16, FBXO17, FBXO2, FBXO21, FBXO22, FBXO24,
FBXO25, FBXO28, FBXO3, FBXO30, FBXO31, FBXO32, FBXO33, FBXO34, FBXO34-AS1, FBXO36, FBXO38, FBXO4, FBXO41, FBXO42, FBXO43, FBXO44, FBXO45, FBXO46, FBXO48, FBXO5, FBXO6, FBXO7, FBXO8, FBXO9, FBXW11,
FBXW2, FBXW4, FBXW5, FBXW7, FBXW8, FBXW9, FCER2, FCF1, FCGR1BP, FCGR2A, FCGRT, FCHO1, FCHO2, FCHSD2, FCMR, FCN1, FCRL1, FCRL2, FCRL3, FCRL3-AS1, FCRL4, FCRL5, FCRLA, FCRLB, FCSK,
FDFT1, FDPS, FDX1, FDX2, FDXACB1, FDXR, FECH, FEM1A, FEM1B, FEN1, FER, FER1L6, FER1L6-AS1, FERMT1, FERMT3, FERRY3, FEZF1, FEZF1-AS1, FGA, FGD2, FGD4, FGD5-AS1, FGD6, FGF11, FGF14,
FGF14-AS2, FGF14-IT1, FGF18, FGF20, FGF7, FGF9, FGFBP2, FGFR1, FGFR1OP2, FGFR2, FGFR4, FGFRL1, FGG, FGGY, FGL1, FGR, FH, FHAD1, FHIP1A, FHIP1A-DT, FHIP1B, FHIP2A, FHIP2B, FHIT, FHL1P1,
FHL2, FHL3, FHOD1, FHOD3, FIBP, FICD, FIG4, FIGNL1, FILIP1L, FIP1L1, FIRRM, FIS1, FITM2, FIZ1, FKBP10, FKBP11, FKBP14, FKBP15, FKBP1A, FKBP1B, FKBP2, FKBP3, FKBP4, FKBP5, FKBP7,
FKBP8, FKBP9, FKBPL, FKRP, FKTN, FKTN-AS1, FLACC1, FLAD1, FLCN, FLI1, FLII, FLJ13224, FLJ30679, FLJ33534, FLJ38576, FLNA, FLNB, FLNC-AS1, FLOT1, FLOT2, FLT3LG, FLVCR1, FLVCR1-DT, FLVCR2, FLYWCH1,
FLYWCH2, FMC1, FMC1-LUC7L2, FMN1, FMNL1, FMNL2, FMNL3, FMO1, FMO4, FMO5, FMR1, FMR1-AS1, FN1, FN3K, FN3KRP, FNBP1, FNBP1L, FNBP4, FNDC1, FNDC11, FNDC3A, FNDC3B, FNDC5, FNIP1, FNIP2,
FNTA, FNTB, FO704657.1, FOCAD, FOCAD-AS1, FOLR2, FOS, FOSB, FOSL1, FOSL2, FOXA1, FOXA2, FOXA3, FOXC1, FOXD1, FOXI3, FOXJ1, FOXJ2, FOXJ3, FOXK1, FOXK2, FOXL2, FOXL2NB, FOXM1, FOXN2,
FOXN3, FOXN3-AS1, FOXN4, FOXO1, FOXO3, FOXO4, FOXP1, FOXP2, FOXP4, FOXP4-AS1, FOXQ1, FOXRED1, FOXRED2, FPGS, FPGT, FPGT-TNNI3K, FPR1, FPR2, FRA10AC1, FRAS1, FRAT1, FRAT2, FRG1, FRG1-DT, FRG1BP,
FRG1CP, FRG1HP, FRMD1, FRMD3, FRMD5, FRMD6, FRMD6-AS1, FRMD8, FRMPD1, FRRS1, FRS2, FRS3, FRY, FRYL, FSAF1, FSCN1, FSD1L, FSD2, FSIP1, FSIP2, FST, FSTL3, FSTL5, FTCD, FTCDNL1,
FTH1, FTL, FTO, FTSJ1, FTSJ3, FUBP1, FUBP3, FUCA1, FUNDC2, FUOM, FURIN, FUS, FUT5, FUT6, FUT8, FUZ, FXN, FXR1, FXR2, FXYD1, FXYD2, FXYD5, FXYD6, FXYD7, FYB1,
FYCO1, FYN, FYRD1, FYTTD1, FZD1, FZD10-AS1, FZD2, FZD3, FZD4, FZD4-DT, FZD5, FZD6, FZD8, FZD9, FZR1, G2E3, G3BP1, G3BP2, G6PC3, G6PD, GAA, GAB1, GAB2, GABARAP, GABARAPL1,
GABARAPL2, GABBR1, GABBR2, GABPA, GABPB1, GABPB2, GABRA6, GABRB2, GABRB3, GABRD, GABRE, GABRG3, GACAT2, GAD1, GADD45A, GADD45B, GADD45G, GADD45GIP1, GADL1, GAK, GAL3ST3, GAL3ST4, GALC, GALE, GALK1,
GALK2, GALNS, GALNT1, GALNT10, GALNT11, GALNT12, GALNT13, GALNT14, GALNT16, GALNT18, GALNT2, GALNT3, GALNT4, GALNT6, GALNT7, GALNT7-DT, GALNTL6, GALR2, GALT, GAMT, GAN, GANAB, GANC, GAPDH, GAPLINC,
GAPT, GAPVD1, GAR1, GAR1-DT, GAREM2, GARIN5A, GARNL3, GARRE1, GARS1, GART, GAS1RR, GAS2, GAS2L3, GAS5, GAS7, GAST, GATA1, GATA2, GATA4, GATA6, GATA6-AS1, GATAD1, GATAD2A, GATAD2B, GATB,
GATC, GATM, GAU1, GBA1, GBA1LP, GBA2, GBF1, GBX2, GBX2-AS1, GCA, GCAT, GCC1, GCC2, GCC2-AS1, GCDH, GCFC2, GCH1, GCHFR, GCK, GCKR, GCLC, GCLM, GCN1, GCNT1, GCNT2,
GCNT3, GCSAM, GCSAML, GCSH, GDAP1, GDAP2, GDE1, GDF11, GDF15, GDF5, GDF9, GDI1, GDI2, GDNF, GDPD1, GDPD4, GDPD5, GDPGP1, GEM, GEMIN2, GEMIN4, GEMIN5, GEMIN6, GEMIN7, GEMIN8,
GEN1, GET1, GET3, GET4, GFER, GFI1, GFI1B, GFM1, GFM2, GFOD1, GFOD2, GFPT1, GFPT2, GFRA3, GFUS, GGA1, GGA2, GGA3, GGACT, GGCT, GGCTP1, GGCX, GGH, GGNBP2, GGPS1,
GGT1, GGT6, GGT7, GH1, GH2, GHDC, GHET1, GHITM, GHRHR, GHRL, GHRLOS, GID4, GID8, GIHCG, GIN1, GINM1, GINS1, GINS2, GINS3, GINS4, GIPC1, GIPC2, GIRGL, GIT1, GIT2,
GJA3, GJB1, GJC1, GJC2, GK, GK5, GKAP1, GLA, GLB1L, GLCCI1, GLCE, GLDC, GLE1, GLG1, GLI1, GLI2, GLI4, GLIDR, GLIPR1, GLIPR1L1, GLIPR1L2, GLIS2, GLIS2-AS1, GLIS3, GLMN,
GLMP, GLO1, GLOD4, GLRA1, GLRX, GLRX2, GLRX3, GLRX5, GLS, GLT8D1, GLT8D2, GLTC1, GLTP, GLTPD2, GLUD1, GLUD1P2, GLUD1P3, GLUD2, GLUL, GLYATL1, GLYATL1-AS1, GLYCTK, GLYR1, GM2A, GMCL1,
GMDS, GMDS-DT, GMEB1, GMEB2, GMFB, GMFG, GMIP, GMNC, GMNN, GMPPA, GMPPB, GMPR2, GMPS, GNA11, GNA12, GNA13, GNA15, GNA15-DT, GNAI2, GNAI2P2, GNAI3, GNAL, GNAO1, GNAQ, GNAS,
GNAT1, GNAT2, GNB1, GNB1-DT, GNB1L, GNB2, GNB3, GNB4, GNB5, GNE, GNG2, GNG3, GNG4, GNG5, GNG7, GNGT2, GNL1, GNL2, GNL3, GNL3L, GNMT, GNPAT, GNPDA1, GNPDA2, GNPNAT1,
GNPTAB, GNPTG, GNRHR2, GNS, GOLGA1, GOLGA2, GOLGA3, GOLGA4, GOLGA5, GOLGA6A, GOLGA7, GOLGA7B-DT, GOLGA8A, GOLGA8B, GOLGB1, GOLIM4, GOLM2, GOLPH3, GOLPH3L, GOLT1B, GON4L, GON7, GOPC, GORAB, GORAB-AS1,
GORASP1, GORASP2, GOSR1, GOSR2, GOT1, GOT1-DT, GOT1L1, GOT2, GP2, GP6, GPAA1, GPALPP1, GPAM, GPANK1, GPAT3, GPAT4, GPATCH11, GPATCH2, GPATCH2L, GPATCH3, GPATCH4, GPATCH8, GPBP1, GPBP1L1, GPC2,
GPC3, GPC6, GPCPD1, GPD1, GPD1L, GPER1, GPHA2, GPHN, GPHRA, GPHRB, GPI, GPKOW, GPLD1, GPM6A, GPN1, GPN2, GPN3, GPNMB, GPR107, GPR108, GPR119, GPR132, GPR137, GPR137C, GPR141,
GPR146, GPR15, GPR153, GPR155, GPR156, GPR158, GPR160, GPR162, GPR17, GPR171, GPR176, GPR176-DT, GPR18, GPR180, GPR183, GPR19, GPR199P, GPR3, GPR33, GPR35, GPR37, GPR4, GPR6, GPR61, GPR63,
GPR82, GPR85, GPRASP3, GPRC5A, GPRC5B, GPRC5C, GPRC5D-AS1, GPRIN1, GPS1, GPS2, GPSM1, GPSM2, GPSM3, GPT2, GPX1, GPX2, GPX3, GPX4, GPX5, GPX8, GRAMD1A, GRAMD1B, GRAMD1C, GRAMD2B, GRAMD4,
GRAP2, GRB2, GREB1, GREB1L, GREB1L-DT, GRHL1, GRHL3, GRHPR, GRIA2, GRID1, GRIK4, GRIN1, GRIN2A, GRINA, GRIP1, GRIPAP1, GRK1, GRK2, GRK3, GRK3-AS1, GRK4, GRK5, GRK6, GRM1, GRM2,
GRM8, GRN, GRPEL1, GRPEL2, GRPR, GRSF1, GRWD1, GS1-24F4.2, GSAP, GSDMD, GSDME, GSE1, GSG1L, GSK3A, GSK3B, GSK3B-DT, GSKIP, GSN, GSPT1, GSPT2, GSR, GSS, GSTA4, GSTCD, GSTK1,
GSTM1, GSTM2, GSTM3, GSTM4, GSTO1, GSTO2, GSTO3P, GSTP1, GSTZ1, GSX1, GTF2A1, GTF2A1-AS1, GTF2A2, GTF2B, GTF2E1, GTF2E2, GTF2F2, GTF2H1, GTF2H2C, GTF2H3, GTF2H4, GTF2I, GTF2IP12, GTF2IP4, GTF2IRD1,
GTF2IRD1P1, GTF2IRD2B, GTF3A, GTF3C1, GTF3C2, GTF3C2-AS2, GTF3C3, GTF3C4, GTF3C5, GTF3C6, GTPBP1, GTPBP2, GTPBP3, GTPBP4, GTPBP6, GTPBP8, GTSE1, GTSE1-DT, GUCD1, GUCY1A2, GUCY2D, GUF1, GUK1, GUSB, GUSBP1,
GUSBP11, GUSBP2, GUSBP5, GVINP1, GVQW3, GXYLT1, GYG1, GYG2, GYPC, GYS1, GZF1, GZMA, H1-0, H1-1, H1-10, H1-2, H1-3, H1-4, H1-5, H1-9P, H2AC10P, H2AC11, H2AC12, H2AC13, H2AC14,
H2AC15, H2AC16, H2AC17, H2AC20, H2AC21, H2AC25, H2AC4, H2AC6, H2AC7, H2AC8, H2AJ, H2AX, H2AZ1, H2AZ2, H2AZ2-DT, H2BC10, H2BC11, H2BC12, H2BC13, H2BC14, H2BC15, H2BC17, H2BC18, H2BC21, H2BC26,
H2BC27P, H2BC3, H2BC4, H2BC5, H2BC6, H2BC7, H2BC8, H2BC9, H3-3A, H3-3B, H3C1, H3C10, H3C11, H3C12, H3C4, H3C5P, H3C7, H3C8, H3C9P, H3P1, H3P17, H3P3, H4C1, H4C11, H4C12,
H4C13, H4C16, H4C2, H4C3, H4C4, H4C5, H4C6, H4C8, H6PD, HAAO, HABP4, HACD1, HACD2, HACD3, HACD4, HACE1, HACL1, HACL2, HADH, HADHA, HADHB, HAGH, HAGHL, HAL, HAMP,
HAND2, HAPLN1, HAPLN2, HAPLN3, HAPSTR1, HARBI1, HARS1, HARS2, HAS3, HASPIN, HAT1, HAUS1, HAUS2, HAUS3, HAUS4, HAUS5, HAUS5-DT, HAUS6, HAUS8, HAVCR1, HAVCR1P1, HAVCR2, HAX1, HBEGF, HBP1,
HBS1L, HBZP1, HCAR1, HCAR3, HCCS, HCCS-DT, HCFC1, HCFC1-AS1, HCFC1R1, HCFC2, HCG15, HCG18, HCG20, HCG25, HCG27, HCG9, HCK, HCLS1, HCN3, HCN4, HCP5, HCST, HDAC1, HDAC10, HDAC11,
HDAC11-AS1, HDAC2, HDAC3, HDAC4, HDAC4-AS1, HDAC5, HDAC6, HDAC7, HDAC8, HDAC9, HDDC2, HDDC3, HDGF, HDGFL2, HDHD2, HDHD3, HDHD5, HDHD5-AS1, HDIP1, HDLBP, HEATR1, HEATR3, HEATR5A, HEATR5A-DT, HEATR5B,
HEATR6, HEBP1, HEBP2, HECA, HECTD1, HECTD2, HECTD3, HECTD4, HECW2, HEG1, HEIH, HELB, HELLS, HELQ, HELZ, HELZ2, HEMGN, HEMK1, HEMK2, HENMT1, HERC1, HERC2P2, HERC3, HERC4, HERC5,
HERC6, HERPUD1, HERPUD2, HERPUD2-AS1, HES1, HES4, HES6, HESX1, HEXA, HEXA-AS1, HEXB, HEXD, HEXIM1, HEXIM2, HEY1, HEY2, HEY2-AS1, HEYL, HFE, HFM1, HGD, HGH1, HGS, HGSNAT, HHAT,
HHATL, HHEX, HIBADH, HIBCH, HIC1, HID1, HIF1A, HIF1A-AS3, HIF1AN, HIGD1A, HIGD2A, HIGD2B, HIKESHI, HILPDA, HILPDA-AS1, HINFP, HINT1, HINT2, HINT3, HIP1, HIPK1, HIPK1-AS1, HIPK2, HIPK3, HIRA,
HIRIP3, HISLA, HIST1H3B, HIST1H3C, HIST2H2AA3, HIST2H2AA4, HIVEP1, HIVEP2, HJURP, HJV, HK1, HK2, HK2-DT, HLA-C, HLA-DMA, HLA-DMB, HLA-DOB, HLA-DPA1, HLA-DPB1, HLA-DQA1, HLA-DQB1, HLA-DQB1-AS1, HLA-E, HLA-J, HLCS,
HLCS-AS1, HLF, HLTF, HLX, HLX-AS1, HM13, HM13-AS1, HM13-IT1, HMBOX1, HMBS, HMCES, HMCN2, HMG20A, HMG20B, HMGA1, HMGB1, HMGB1P5, HMGB2, HMGB3P22, HMGB3P27, HMGCL, HMGCR, HMGCS1, HMGN1, HMGN1P10,
HMGN1P23, HMGN1P6, HMGN2, HMGN3, HMGN4, HMGN5, HMGXB3, HMGXB4, HMMR, HMOX1, HMOX2, HMX2, HMX3, HNF1A, HNF1A-AS1, HNF1B, HNF4G, HNMT, HNRNPA0, HNRNPA1, HNRNPA1P49, HNRNPA1P57, HNRNPA2B1, HNRNPA3, HNRNPA3P16,
HNRNPAB, HNRNPC, HNRNPD, HNRNPDL, HNRNPF, HNRNPH1, HNRNPH2, HNRNPH3, HNRNPK, HNRNPL, HNRNPLL, HNRNPM, HNRNPMP2, HNRNPR, HNRNPU, HNRNPUL1, HNRNPUL2, HNRNPUL2-BSCL2, HOMER1, HOMER2, HOMER3, HOMEZ, HOOK1, HOOK2, HOOK3,
HOPX, HOTAIRM1, HOXA1, HOXA10, HOXA10-HOXA9, HOXA11-AS, HOXA13, HOXA2, HOXA4, HOXA5, HOXA6, HOXA7, HOXB4, HOXB5, HOXB6, HOXB7, HOXC10, HOXC4, HOXC5, HOXC6, HOXC9, HOXD8, HP, HP1BP3, HPCAL1,
HPD, HPF1, HPN, HPR, HPS1, HPS3, HPS4, HPS5, HPS6, HPX, HRAS, HRCT1, HRG, HRGP1, HRH1, HRH3, HRK, HROB, HS1BP3, HS2ST1, HS3ST2, HS3ST3B1, HS6ST1, HS6ST3, hsa-mir-423,
HSBP1, HSBP1L1, HSCB, HSD11B1L, HSD17B1, HSD17B1-AS1, HSD17B11, HSD17B12, HSD17B14, HSD17B2, HSD17B3-AS1, HSD17B4, HSD17B6, HSD17B7P2, HSD17B8, HSD3B7, HSD3BP2, HSD52, HSDL1, HSDL2, HSF1, HSF2, HSF2BP, HSF4, HSH2D,
HSP90AA1, HSP90AB1, HSP90AB3P, HSP90B1, HSPA12A, HSPA13, HSPA14, HSPA1A, HSPA1B, HSPA1L, HSPA2, HSPA2-AS1, HSPA4, HSPA4L, HSPA5, HSPA5-DT, HSPA6, HSPA8, HSPA8P15, HSPA9, HSPB1, HSPB6, HSPB9, HSPBAP1, HSPBP1,
HSPD1, HSPE1, HSPE1-MOB4, HSPG2, HSPH1, HTATSF1, HTD2, HTR1A, HTR3A, HTR3E, HTR5A, HTR7P1, HTRA2, HTT, HTT-AS, HUS1, HUWE1, HVCN1, HYAL2, HYAL3, HYAL4, HYCC1, HYCC2, HYKK, HYLS1,
HYOU1, HYPK, IAH1, IARS1, IARS2, IBA57, IBA57-DT, IBTK, ICA1L, ICAM1, ICAM2, ICAM3, ICAM4-AS1, ICAM5, ICE1, ICE2, ICMT, ICMT-DT, ID1, ID2, ID2-AS1, ID3, IDE, IDH1, IDH1-AS1,
IDH3A, IDH3B, IDH3G, IDI1, IDNK, IDS, IDUA, IER2, IER3, IER3IP1, IER5, IER5L, IFFO2, IFI16, IFI27, IFI27L1, IFI27L2, IFI30, IFI35, IFI44, IFIH1, IFIT1, IFIT2, IFIT3, IFIT5,
IFITM2, IFNA2, IFNAR1, IFNAR2, IFNG-AS1, IFNGR1, IFNGR2, IFNLR1, IFRD1, IFRD2, IFT122, IFT140, IFT172, IFT20, IFT22, IFT25, IFT27, IFT38, IFT43, IFT46, IFT52, IFT54, IFT56, IFT57, IFT70A,
IFT70B, IFT74, IFT74-AS1, IFT80, IFT81, IFT88, IFTAP, IGDCC3, IGDCC4, IGF1, IGF1R, IGF2, IGF2BP1, IGF2BP2, IGF2BP3, IGF2R, IGFALS, IGFBP1, IGFBP3, IGFL2, IGFL2-AS1, IGFLR1, IGHMBP2, IGHV1-24, IGHV1-3,
IGHV2-70, IGHV3-23, IGHV3-73, IGHV5-78, IGHV7-34-1, IGHV7-81, IGHVIII-67-2, IGKC, IGKV1-8, IGKV1D-43, IGKV1D-8, IGKV2-10, IGKV2-24, IGKV2-28, IGKV2-30, IGKV2D-18, IGKV2D-24, IGKV2D-30, IGKV3-11, IGKV4-1, IGKV5-2, IGKV6D-41, IGLC5, IGLCOR22-2, IGLJ5,
IGLL1, IGLL5, IGLV1-36, IGLV1-40, IGLV1-44, IGLV1-47, IGLV1-51, IGLV11-55, IGLV2-23, IGLV3-10, IGLV3-16, IGLV3-19, IGLV3-25, IGLV3-27, IGLV3-32, IGLV3-6, IGLV3-7, IGLV3-9, IGLV4-3, IGLV4-60, IGLV4-69, IGLV5-45, IGLV6-57, IGLV7-43, IGLV7-46,
IGLV8-61, IGLV9-49, IGLVI-68, IGLVI-70, IGLVIV-65, IGLVV-66, IGLVVII-41-1, IGSF22, IGSF23, IGSF8, IHH, IK, IKBIP, IKBKB, IKBKB-DT, IKBKE, IKBKG, IKZF1, IKZF2, IKZF3, IKZF4, IKZF5, IL10, IL10RA, IL10RB,
IL12A, IL12RB1, IL13, IL13RA1, IL16, IL17C, IL17D, IL17RA, IL17RB, IL17RD, IL18, IL18BP, IL18R1, IL18RAP, IL19, IL1B, IL1R1, IL1RAP, IL1RN, IL20, IL21, IL21R, IL23A, IL27, IL27RA,
IL2RB, IL2RG, IL32, IL36RN, IL3RA, IL40, IL4I1, IL4R, IL5, IL6, IL6-AS1, IL6R, IL6R-AS1, IL6ST, IL6ST-DT, IL7, IL7R, ILDR1, ILDR2, ILF2, ILF3, ILF3-DT, ILK, ILKAP, ILRUN,
ILRUN-AS1, IMMP1L, IMMP2L, IMMT, IMP3, IMP4, IMPA1, IMPA2, IMPACT, IMPDH1, IMPDH2, IMPG1, INAFM1, INAVA, INCA1, INCENP, ING1, ING2, ING2-DT, ING3, ING4, ING5, INHA, INHBA, INHBB,
INHBE, INKA1, INKA2, INKA2-AS1, INO80, INO80B, INO80B-WBP1, INO80C, INO80D, INO80E, INPP1, INPP4A, INPP4B, INPP5A, INPP5B, INPP5D, INPP5E, INPP5F, INPP5J, INPP5K, INPPL1, INS, INS-IGF2, INSIG1, INSIG1-DT,
INSIG2, INSL6, INSM2, INSR, INTS1, INTS10, INTS11, INTS12, INTS13, INTS14, INTS15, INTS2, INTS3, INTS4, INTS5, INTS6, INTS6-AS1, INTS6L, INTS6L-AS1, INTS7, INTS8, INTS9, INTU, INVS, IP6K1,
IP6K2, IPCEF1, IPMK, IPO11, IPO13, IPO4, IPO5, IPO7, IPO8, IPO9, IPO9-AS1, IPPK, IQANK1, IQCB1, IQCC, IQCE, IQCH, IQCH-AS1, IQCK, IQCN, IQGAP1, IQGAP2, IQGAP2-AS1, IQGAP3, IQSEC1,
IQSEC2, IQSEC3, IQUB, IRAG1-AS1, IRAG2, IRAK1, IRAK1BP1, IRAK3, IRAK4, IREB2, IRF1, IRF2, IRF2-DT, IRF2BP1, IRF2BP2, IRF2BPL, IRF3, IRF4, IRF5, IRF7, IRF8, IRF9, IRGQ, IRS1, IRS2,
IRX3, ISCA1, ISCA2, ISCU, ISG15, ISG20, ISG20L2, ISL2, ISLR2, ISM1, ISM2, ISOC1, ISOC2, IST1, ISY1, ISY1-RAB43, ITCH, ITFG1, ITFG2, ITFG2-AS1, ITGA1, ITGA2B, ITGA3, ITGA4, ITGA5,
ITGA7, ITGAE, ITGAL, ITGAM, ITGAV, ITGAX, ITGB1, ITGB1-DT, ITGB1BP1, ITGB2, ITGB2-AS1, ITGB3, ITGB3BP, ITGB4, ITGB5, ITGB7, ITGB8, ITGB8-AS1, ITIH1, ITIH2, ITK, ITLN2, ITM2A, ITM2C, ITPA,
ITPK1, ITPKA, ITPKB, ITPKB-IT1, ITPKC, ITPR1, ITPR1-DT, ITPR2, ITPR3, ITPRID2, ITPRIP, ITSN1, ITSN2, IVD, IVNS1ABP, IWS1, IZUMO1, IZUMO4, JADE1, JADE2, JAG1, JAG2, JAGN1, JAK1, JAK2,
JAK3, JAKMIP2, JAM3, JAML, JARID2, JARID2-AS1, JAZF1, JCHAIN, JDP2, JKAMP, JMJD1C, JMJD4, JMJD6, JMJD8, JMY, JOSD1, JOSD2, JPH2, JPH3, JPT1, JPT2, JPX, JRK, JRKL, JSRP1,
JTB, JTB-DT, JUN, JUNB, JUND, JUP, KAAG1, KALRN, KANK1, KANK3, KANK4, KANSL1, KANSL1-AS1, KANSL1L, KANSL2, KANSL3, KANTR, KARS1, KASH5, KAT14, KAT2A, KAT2B, KAT5, KAT6A, KAT6B,
KAT7, KAT8, KATNA1, KATNAL1, KATNAL2, KATNB1, KATNBL1, KATNIP, KAZALD1, KAZALD1-DT, KBTBD11, KBTBD11-AS1, KBTBD11-OT1, KBTBD2, KBTBD3, KBTBD4, KBTBD6, KBTBD6-DT, KBTBD7, KBTBD8, KC877392.1, KCMF1, KCNA2, KCNAB1, KCNAB2,
KCNAB3, KCNB1, KCNC1, KCNC3, KCNC4, KCNC4-DT, KCNH1, KCNH2, KCNH4, KCNH6, KCNH7, KCNH8, KCNIP1, KCNIP1-AS1, KCNIP2, KCNIP2-AS1, KCNIP3, KCNJ10, KCNJ11, KCNJ16, KCNJ2, KCNJ2-AS1, KCNJ4, KCNJ6, KCNJ9,
KCNK1, KCNK10, KCNK12, KCNK2, KCNK4, KCNK4-CATSPERZ, KCNK5, KCNK9, KCNMA1-AS1, KCNMB2, KCNMB3, KCNMB4, KCNN3, KCNN4, KCNQ1, KCNQ1OT1, KCNQ2, KCNQ5, KCNS2, KCNT1, KCP, KCTD1, KCTD10, KCTD11, KCTD12,
KCTD13, KCTD14, KCTD15, KCTD16, KCTD17, KCTD18, KCTD19, KCTD2, KCTD20, KCTD21, KCTD21-AS1, KCTD3, KCTD5, KCTD6, KCTD7, KCTD8, KCTD9, KDELR1, KDELR2, KDELR3, KDF1, KDM1A, KDM1B, KDM2A, KDM2B,
KDM3A, KDM3B, KDM4A, KDM4B, KDM4C, KDM4D, KDM5A, KDM5B, KDM5C, KDM5D, KDM6A, KDM6B, KDM7A, KDM7A-DT, KDM8, KDSR, KDSR-DT, KEAP1, KEL, KGD4, KHDC1, KHDC1-AS1, KHDC4, KHDRBS1, KHDRBS2,
KHDRBS3, KHK, KHNYN, KHSRP, KIAA0232, KIAA0319, KIAA0319L, KIAA0513, KIAA0586, KIAA0753, KIAA0825, KIAA0930, KIAA1143, KIAA1191, KIAA1217, KIAA1328, KIAA1549, KIAA1549L, KIAA1586, KIAA1614, KIAA1671, KIAA1958, KIAA2013, KICS2, KIDINS220,
KIF11, KIF12, KIF13A, KIF13B, KIF14, KIF15, KIF16B, KIF18A, KIF18B, KIF1A, KIF1B, KIF1C, KIF20A, KIF20B, KIF21A, KIF21B, KIF22, KIF23, KIF23-AS1, KIF26B, KIF27, KIF2A, KIF2C, KIF3A, KIF3B,
KIF5B, KIF5C, KIF9, KIFAP3, KIFBP, KIFC1, KIFC2, KIFC3, KIN, KIR3DX1, KIRREL3, KITLG, KIZ, KLB, KLC1, KLC2, KLC4, KLF10, KLF11, KLF13, KLF14, KLF16, KLF2, KLF2-DT, KLF3,
KLF5, KLF6, KLHDC10, KLHDC2, KLHDC3, KLHDC4, KLHDC8A, KLHDC8B, KLHDC9, KLHL11, KLHL12, KLHL14, KLHL17, KLHL18, KLHL2, KLHL20, KLHL21, KLHL22, KLHL24, KLHL25, KLHL25P1, KLHL26, KLHL27, KLHL28, KLHL29,
KLHL3, KLHL32, KLHL36, KLHL38, KLHL41, KLHL42, KLHL5, KLHL6, KLHL7, KLHL8, KLK2, KLKB1, KLKP1, KLLN, KLRC2, KLRG1, KLRK1, KMO, KMT2A, KMT2B, KMT2C, KMT2D, KMT2E, KMT5A, KMT5B,
KMT5C, KNG1, KNL1, KNOP1, KNSTRN, KNTC1, KPNA1, KPNA2, KPNA3, KPNA4, KPNA5, KPNA6, KPNA7, KPNB1, KPNB1-DT, KPTN, KRABD2, KRABD3, KRABD4, KRABD5, KRAS, KRCC1, KREMEN1, KREMEN2, KRI1,
KRIT1, KRR1, KRT15, KRT18, KRT18P3, KRT18P35, KRT18P45, KRT18P60, KRT18P64, KRT23, KRT27, KRT7, KRT7-AS, KRT78, KRT8, KRT80, KRT85, KRT8P12, KRTAP16-1, KRTAP2-4, KRTAP3-1, KRTAP4-5, KRTAP5-14P, KRTCAP2, KRTCAP3,
KRTDAP, KSR1, KSR2, KTI12, KTN1, KTN1-AS1, KU-MEL-3, KXD1, KYAT1, KYAT3, KYNU, L2HGDH, L3HYPDH, L3MBTL1, L3MBTL2, L3MBTL3, LACC1, LACTB, LACTB2, LACTB2-AS1, LACTBL1, LAIR1, LAMA2, LAMA3, LAMA5,
LAMB1, LAMB2, LAMC1, LAMC3, LAMP1, LAMP2, LAMP3, LAMTOR1, LAMTOR2, LAMTOR3, LAMTOR4, LAMTOR5, LAMTOR5-AS1, LANCL2, LAP3, LAPTM4A, LAPTM4B, LAPTM5, LARGE-AS1, LARGE1, LARP1, LARP1B, LARP1BP2, LARP4, LARP4B,
LARP4B-DT, LARP7, LARS1, LARS2, LAS1L, LASP1, LAT, LAT2, LATS1, LATS2, LAX1, LBH, LBHD1, LBP, LBR, LBX2, LBX2-AS1, LCA5L, LCDR, LCK, LCLAT1, LCMT1, LCMT1-AS1, LCMT2, LCN10,
LCN15, LCN2, LCN8, LCOR, LCORL, LCP1, LCP2, LDAF1, LDAH, LDB1, LDC1P, LDHA, LDHB, LDHD, LDLR, LDLRAD3, LDLRAD4, LDLRAP1, LEAP2, LECT2, LEF1, LEF1-AS1, LEFTY1, LEKR1, LEMD2,
LEMD3, LENG1, LENG8, LENG8-AS1, LENG9, LEO1, LEPR, LEPROT, LEPROTL1, LETM1, LETM2, LETMD1, LFNG, LGALS1, LGALS12, LGALS2, LGALS8, LGALS8-AS1, LGALSL, LGI4, LGMN, LGR4, LGR5, LHB, LHFPL1,
LHFPL2, LHFPL3, LHFPL4, LHFPL5, LHFPL6, LHPP, LHX1, LHX3, LHX4, LHX6, LIAS, LIAT1, LIFR, LIG1, LIG3, LIG4, LILRA1, LILRA2, LILRA4, LILRB1, LILRB2, LILRB4, LIMA1, LIMCH1, LIMD1,
LIMD2, LIME1, LIMK1, LIMK2, LIMS1, LIMS2, LIN37, LIN52, LIN54, LIN7B, LIN7C, LIN9, LINC-PINT, LINC00112, LINC00158, LINC00173, LINC00216, LINC00229, LINC00237, LINC00240, LINC00242, LINC00261, LINC00304, LINC00316, LINC00327,
LINC00336, LINC00339, LINC00351, LINC00415, LINC00426, LINC00454, LINC00463, LINC00466, LINC00467, LINC00471, LINC00479, LINC00485, LINC00523, LINC00528, LINC00539, LINC00543, LINC00574, LINC00578, LINC00587, LINC00589, LINC00607, LINC00612, LINC00620, LINC00629, LINC00635,
LINC00639, LINC00652, LINC00656, LINC00662, LINC00665, LINC00667, LINC00680, LINC00685, LINC00690, LINC00710, LINC00853, LINC00857, LINC00862, LINC00863, LINC00869, LINC00870, LINC00877, LINC00881, LINC00885, LINC00886, LINC00910, LINC00921, LINC00926, LINC00927, LINC00929,
LINC00933, LINC00937, LINC00957, LINC00964, LINC01007, LINC01010, LINC01013, LINC01038, LINC01053, LINC01074, LINC01082, LINC01087, LINC01089, LINC01091, LINC01095, LINC01097, LINC01098, LINC01101, LINC01124, LINC01126, LINC01128, LINC01132, LINC01134, LINC01140, LINC01143,
LINC01144, LINC01145, LINC01152, LINC01163, LINC01176, LINC01210, LINC01215, LINC01216, LINC01250, LINC01251, LINC01255, LINC01258, LINC01260, LINC01270, LINC01275, LINC01278, LINC01280, LINC01281, LINC01285, LINC01291, LINC01293, LINC01298, LINC01303, LINC01305, LINC01322,
LINC01339, LINC01342, LINC01347, LINC01348, LINC01353, LINC01359, LINC01366, LINC01376, LINC01391, LINC01399, LINC01409, LINC01426, LINC01431, LINC01433, LINC01446, LINC01447, LINC01449, LINC01465, LINC01480, LINC01483, LINC01484, LINC01500, LINC01503, LINC01506, LINC01535,
LINC01547, LINC01549, LINC01550, LINC01558, LINC01562, LINC01569, LINC01572, LINC01585, LINC01586, LINC01591, LINC01600, LINC01607, LINC01619, LINC01623, LINC01634, LINC01635, LINC01656, LINC01679, LINC01686, LINC01703, LINC01730, LINC01739, LINC01750, LINC01767, LINC01775,
LINC01778, LINC01779, LINC01780, LINC01781, LINC01800, LINC01806, LINC01812, LINC01816, LINC01820, LINC01829, LINC01831, LINC01833, LINC01837, LINC01843, LINC01844, LINC01849, LINC01852, LINC01871, LINC01888, LINC01890, LINC01902, LINC01909, LINC01962, LINC01970, LINC01972

Factor: BCL6 (BCL6 transcription repressor)
